regulation of motile cilium assembly
Rattus norvegicus, Gene Ontology annotations

Any process that modulates the frequency, rate or extent of motile cilium assembly.

Identifier: GO:1905503
Parent terms: is a regulation of cilium assembly
Regulates: regulates motile cilium assembly
Child terms with annotated genes: negative regulation of motile cilium assembly (2); positive regulation of motile cilium assembly (2)
Aspect: biological process
Evidence codes: IEA electronic annotation; ISO sequence orthology

Genes annotated directly (1):
- Rab29 (RAB29, member RAS oncogene family): involved in, IEA; ISO

Further genes annotated to more specific terms (4):
Katnip, Htt, Zmynd10, Rab10
